# wound healing (GO:0042060)

Organism: Homo sapiens
Source: miEAA, GO Annotations indirect mature

microRNAs (911):
hsa-miR-6864-5p, hsa-miR-558, hsa-miR-4446-5p, hsa-miR-7157-5p, hsa-miR-6854-5p, hsa-miR-708-5p, hsa-miR-520g-3p, hsa-miR-3182, hsa-miR-6830-3p, hsa-miR-17-5p, hsa-miR-4443, hsa-miR-30b-5p, hsa-miR-7705, hsa-miR-503-5p, hsa-miR-4651, hsa-miR-488-3p, hsa-miR-377-5p, hsa-miR-145-5p, hsa-miR-151a-3p, hsa-miR-4441, hsa-miR-4257, hsa-miR-4725-3p, hsa-miR-4790-5p, hsa-miR-4722-3p, hsa-miR-23a-5p,
hsa-miR-30e-5p, hsa-miR-363-3p, hsa-miR-4642, hsa-miR-378h, hsa-miR-6822-5p, hsa-miR-5047, hsa-miR-219b-3p, hsa-miR-4790-3p, hsa-miR-449b-5p, hsa-miR-122-5p, hsa-miR-4447, hsa-miR-548az-5p, hsa-miR-152-5p, hsa-miR-888-3p, hsa-miR-335-5p, hsa-miR-1182, hsa-miR-6499-3p, hsa-miR-323a-3p, hsa-miR-4772-3p, hsa-miR-423-5p, hsa-miR-3134, hsa-let-7c-5p, hsa-miR-4724-3p, hsa-miR-6780b-5p, hsa-miR-548m,
hsa-miR-608, hsa-miR-559, hsa-miR-93-5p, hsa-miR-4307, hsa-miR-4273, hsa-miR-3197, hsa-miR-3661, hsa-miR-577, hsa-miR-5006-3p, hsa-miR-3664-3p, hsa-miR-4295, hsa-miR-4639-3p, hsa-miR-877-5p, hsa-miR-1323, hsa-miR-4650-5p, hsa-miR-1206, hsa-miR-6849-3p, hsa-miR-7156-5p, hsa-miR-22-5p, hsa-miR-650, hsa-miR-4433a-3p, hsa-miR-670-3p, hsa-miR-4326, hsa-miR-483-5p, hsa-miR-526b-5p,
hsa-miR-106a-5p, hsa-miR-144-3p, hsa-miR-629-5p, hsa-miR-576-5p, hsa-miR-223-3p, hsa-miR-520h, hsa-miR-1827, hsa-miR-3663-3p, hsa-miR-5002-3p, hsa-miR-92b-3p, hsa-miR-8064, hsa-miR-1276, hsa-miR-101-3p, hsa-miR-3921, hsa-miR-4314, hsa-miR-6808-5p, hsa-let-7i-5p, hsa-miR-3620-3p, hsa-miR-186-3p, hsa-miR-769-5p, hsa-miR-646, hsa-miR-619-3p, hsa-miR-365a-5p, hsa-miR-487b-3p, hsa-miR-6837-5p,
hsa-miR-4719, hsa-miR-3143, hsa-miR-9-5p, hsa-miR-205-3p, hsa-miR-3133, hsa-miR-183-5p, hsa-miR-1247-3p, hsa-miR-3138, hsa-miR-26b-5p, hsa-miR-10a-5p, hsa-miR-4315, hsa-miR-3179, hsa-miR-943, hsa-miR-4421, hsa-miR-3156-5p, hsa-miR-211-3p, hsa-miR-8075, hsa-miR-3667-3p, hsa-miR-1305, hsa-miR-4765, hsa-miR-6807-3p, hsa-miR-6741-3p, hsa-miR-9500, hsa-miR-130b-5p, hsa-miR-4668-3p,
hsa-miR-6736-3p, hsa-miR-25-3p, hsa-miR-183-3p, hsa-miR-33a-3p, hsa-miR-4524b-5p, hsa-miR-6835-5p, hsa-miR-6752-5p, hsa-miR-760, hsa-miR-338-3p, hsa-miR-6853-5p, hsa-miR-130b-3p, hsa-miR-215-5p, hsa-miR-32-5p, hsa-miR-3065-5p, hsa-miR-3685, hsa-miR-506-5p, hsa-miR-6841-3p, hsa-miR-6134, hsa-miR-6506-5p, hsa-miR-4762-5p, hsa-miR-519c-3p, hsa-miR-6832-5p, hsa-miR-939-3p, hsa-miR-203a-5p, hsa-miR-370-3p,
hsa-miR-4287, hsa-miR-4279, hsa-miR-153-5p, hsa-miR-4649-3p, hsa-miR-216a-3p, hsa-miR-200c-3p, hsa-miR-1304-3p, hsa-miR-4756-3p, hsa-miR-5701, hsa-miR-6883-3p, hsa-miR-552-5p, hsa-miR-2116-3p, hsa-miR-7-1-3p, hsa-miR-548am-3p, hsa-miR-1236-3p, hsa-miR-615-3p, hsa-miR-670-5p, hsa-miR-7152-5p, hsa-miR-6789-3p, hsa-miR-4755-5p, hsa-miR-2113, hsa-miR-494-3p, hsa-let-7e-5p, hsa-miR-548o-3p, hsa-miR-150-5p,
hsa-miR-527, hsa-miR-323b-3p, hsa-miR-4433b-3p, hsa-miR-5187-3p, hsa-miR-6516-5p, hsa-miR-149-3p, hsa-miR-7156-3p, hsa-miR-6867-5p, hsa-miR-3198, hsa-miR-567, hsa-miR-5186, hsa-miR-5591-3p, hsa-miR-451a, hsa-miR-34c-5p, hsa-miR-6085, hsa-miR-4728-5p, hsa-miR-200b-3p, hsa-miR-4452, hsa-miR-514a-5p, hsa-miR-6511a-5p, hsa-miR-375-3p, hsa-miR-2276-3p, hsa-miR-5192, hsa-miR-600, hsa-miR-4487,
hsa-miR-6795-5p, hsa-miR-8065, hsa-miR-4427, hsa-miR-2681-5p, hsa-miR-5699-3p, hsa-miR-217-5p, hsa-miR-7-2-3p, hsa-miR-4437, hsa-miR-197-3p, hsa-miR-548ah-3p, hsa-miR-4659a-3p, hsa-miR-8082, hsa-miR-34b-3p, hsa-miR-6881-3p, hsa-miR-4797-5p, hsa-miR-6072, hsa-miR-27b-3p, hsa-miR-7111-3p, hsa-miR-6844, hsa-miR-3609, hsa-let-7d-5p, hsa-miR-127-5p, hsa-miR-4328, hsa-miR-455-3p, hsa-miR-145-3p,
hsa-miR-4498, hsa-miR-5787, hsa-miR-30c-5p, hsa-miR-1197, hsa-miR-4483, hsa-miR-4732-5p, hsa-miR-302f, hsa-miR-4531, hsa-miR-6867-3p, hsa-miR-5009-5p, hsa-miR-6504-3p, hsa-miR-665, hsa-miR-3613-3p, hsa-miR-320a-3p, hsa-miR-6859-5p, hsa-miR-1909-3p, hsa-miR-137-3p, hsa-miR-539-3p, hsa-miR-4643, hsa-miR-548s, hsa-miR-6838-5p, hsa-miR-6866-5p, hsa-miR-578, hsa-miR-1301-3p, hsa-miR-627-3p,
hsa-miR-8077, hsa-miR-1295b-3p, hsa-miR-6835-3p, hsa-miR-6130, hsa-miR-7162-5p, hsa-miR-296-3p, hsa-miR-7-5p, hsa-miR-20b-5p, hsa-miR-30a-3p, hsa-miR-6870-3p, hsa-miR-607, hsa-miR-193a-3p, hsa-miR-6803-5p, hsa-miR-6127, hsa-miR-1915-5p, hsa-miR-1233-5p, hsa-miR-6875-3p, hsa-miR-4306, hsa-miR-28-5p, hsa-miR-3682-5p, hsa-miR-4668-5p, hsa-miR-6761-3p, hsa-miR-23b-5p, hsa-miR-548j-3p, hsa-miR-514b-3p,
hsa-miR-6826-3p, hsa-miR-106b-3p, hsa-miR-7113-3p, hsa-miR-4506, hsa-miR-1207-5p, hsa-miR-4773, hsa-miR-181c-3p, hsa-miR-1908-3p, hsa-miR-7978, hsa-miR-6817-3p, hsa-miR-6802-3p, hsa-miR-6831-5p, hsa-miR-3529-5p, hsa-miR-20a-5p, hsa-miR-4534, hsa-miR-6512-3p, hsa-miR-6814-5p, hsa-miR-501-5p, hsa-miR-1237-3p, hsa-miR-5100, hsa-miR-196a-5p, hsa-miR-4677-5p, hsa-miR-4663, hsa-miR-4799-5p, hsa-miR-4653-5p,
hsa-miR-7977, hsa-miR-1470, hsa-miR-509-3-5p, hsa-miR-4645-5p, hsa-miR-302c-5p, hsa-miR-6513-5p, hsa-miR-6771-3p, hsa-miR-4290, hsa-miR-6882-3p, hsa-miR-203b-5p, hsa-miR-4471, hsa-miR-553, hsa-miR-4505, hsa-miR-642a-5p, hsa-let-7c-3p, hsa-miR-106a-3p, hsa-miR-6795-3p, hsa-miR-3978, hsa-miR-1266-5p, hsa-miR-17-3p, hsa-miR-16-5p, hsa-miR-3942-3p, hsa-miR-3529-3p, hsa-miR-3938, hsa-miR-3136-5p,
hsa-miR-6069, hsa-miR-6780a-5p, hsa-miR-466, hsa-miR-516b-5p, hsa-miR-196a-3p, hsa-miR-629-3p, hsa-miR-485-3p, hsa-miR-30c-2-3p, hsa-miR-367-3p, hsa-let-7a-5p, hsa-miR-6887-5p, hsa-miR-4513, hsa-miR-3927-3p, hsa-miR-7515, hsa-miR-4736, hsa-miR-520d-5p, hsa-miR-15b-5p, hsa-miR-1252-5p, hsa-miR-6819-3p, hsa-miR-185-5p, hsa-miR-4761-5p, hsa-miR-892c-5p, hsa-miR-6776-5p, hsa-miR-6089, hsa-miR-29a-5p,
hsa-miR-4418, hsa-miR-7975, hsa-miR-216b-5p, hsa-miR-6895-5p, hsa-miR-98-5p, hsa-miR-373-5p, hsa-miR-3689a-3p, hsa-miR-1277-5p, hsa-miR-6507-5p, hsa-miR-6794-3p, hsa-miR-519a-3p, hsa-miR-202-3p, hsa-miR-22-3p, hsa-miR-346, hsa-miR-483-3p, hsa-miR-4646-5p, hsa-miR-6514-3p, hsa-miR-141-5p, hsa-miR-6893-3p, hsa-miR-6083, hsa-miR-411-5p, hsa-miR-10b-5p, hsa-miR-3124-3p, hsa-miR-6833-3p, hsa-miR-10a-3p,
hsa-miR-4470, hsa-miR-6742-5p, hsa-miR-4524a-3p, hsa-miR-548t-5p, hsa-miR-4762-3p, hsa-miR-5739, hsa-miR-516b-3p, hsa-miR-4644, hsa-miR-6772-3p, hsa-miR-511-5p, hsa-miR-3127-5p, hsa-miR-5697, hsa-miR-6743-5p, hsa-miR-23a-3p, hsa-miR-143-3p, hsa-miR-4284, hsa-miR-6868-3p, hsa-miR-6074, hsa-miR-6809-3p, hsa-miR-4254, hsa-miR-6810-3p, hsa-miR-33a-5p, hsa-miR-3170, hsa-miR-222-3p, hsa-miR-203a-3p,
hsa-miR-125a-3p, hsa-miR-490-3p, hsa-miR-548at-5p, hsa-miR-5088-3p, hsa-miR-221-3p, hsa-miR-539-5p, hsa-miR-1252-3p, hsa-miR-6890-5p, hsa-miR-6827-3p, hsa-miR-4670-3p, hsa-miR-365b-5p, hsa-miR-31-3p, hsa-miR-6788-5p, hsa-miR-4673, hsa-miR-4763-3p, hsa-miR-4753-3p, hsa-miR-3187-3p, hsa-miR-4696, hsa-miR-4705, hsa-miR-205-5p, hsa-miR-548aw, hsa-miR-3928-5p, hsa-miR-653-5p, hsa-miR-451b, hsa-miR-143-5p,
hsa-miR-222-5p, hsa-miR-378b, hsa-miR-516a-3p, hsa-miR-4469, hsa-miR-660-5p, hsa-miR-103a-2-5p, hsa-miR-625-3p, hsa-miR-3140-3p, hsa-miR-552-3p, hsa-miR-592, hsa-miR-4286, hsa-miR-155-3p, hsa-miR-384, hsa-miR-6728-3p, hsa-miR-3120-5p, hsa-miR-450b-3p, hsa-miR-3659, hsa-miR-486-3p, hsa-miR-583, hsa-miR-3130-3p, hsa-miR-30d-5p, hsa-miR-376c-3p, hsa-miR-6747-3p, hsa-miR-199a-3p, hsa-miR-532-3p,
hsa-miR-193b-3p, hsa-miR-3686, hsa-miR-4518, hsa-miR-1245b-3p, hsa-miR-192-5p, hsa-miR-6806-3p, hsa-miR-6756-5p, hsa-miR-30a-5p, hsa-miR-134-5p, hsa-miR-6715b-3p, hsa-miR-6733-5p, hsa-miR-5580-5p, hsa-miR-378a-3p, hsa-miR-15a-5p, hsa-miR-6804-3p, hsa-miR-4662a-5p, hsa-miR-340-3p, hsa-miR-767-5p, hsa-miR-26b-3p, hsa-miR-5571-3p, hsa-miR-518a-5p, hsa-miR-6722-3p, hsa-miR-125b-5p, hsa-miR-138-2-3p, hsa-miR-1185-5p,
hsa-miR-498-5p, hsa-miR-135b-5p, hsa-miR-301a-3p, hsa-miR-5584-3p, hsa-miR-485-5p, hsa-miR-6887-3p, hsa-miR-638, hsa-miR-4291, hsa-miR-3150b-3p, hsa-miR-27a-3p, hsa-miR-432-5p, hsa-miR-4803, hsa-miR-562, hsa-miR-6799-5p, hsa-miR-328-5p, hsa-miR-570-3p, hsa-miR-4492, hsa-miR-363-5p, hsa-miR-3913-5p, hsa-miR-1468-3p, hsa-miR-510-3p, hsa-miR-378i, hsa-miR-6745, hsa-miR-3190-5p, hsa-miR-6885-5p,
hsa-miR-519d-3p, hsa-miR-297, hsa-miR-29a-3p, hsa-miR-323b-5p, hsa-miR-3174, hsa-miR-3923, hsa-miR-4713-5p, hsa-miR-376a-3p, hsa-miR-182-5p, hsa-miR-7110-3p, hsa-miR-6730-3p, hsa-miR-92a-3p, hsa-miR-4685-3p, hsa-miR-3919, hsa-miR-6880-5p, hsa-let-7g-5p, hsa-miR-148a-3p, hsa-miR-146a-3p, hsa-miR-208b-5p, hsa-miR-4510, hsa-miR-3679-5p, hsa-miR-107, hsa-miR-3119, hsa-miR-5003-3p, hsa-let-7f-5p,
hsa-miR-19a-3p, hsa-miR-6765-5p, hsa-miR-5695, hsa-miR-4448, hsa-miR-3610, hsa-miR-379-5p, hsa-miR-6847-5p, hsa-miR-6891-3p, hsa-miR-190a-5p, hsa-miR-7160-5p, hsa-miR-597-5p, hsa-miR-4524a-5p, hsa-miR-571, hsa-miR-4659b-3p, hsa-miR-29b-1-5p, hsa-miR-624-3p, hsa-miR-6785-5p, hsa-miR-154-5p, hsa-miR-4701-5p, hsa-let-7b-5p, hsa-miR-6853-3p, hsa-miR-4528, hsa-miR-624-5p, hsa-miR-4688, hsa-miR-2116-5p,
hsa-miR-4711-3p, hsa-miR-218-5p, hsa-miR-4435, hsa-miR-6884-5p, hsa-miR-1912-3p, hsa-miR-122-3p, hsa-miR-6796-3p, hsa-miR-6840-3p, hsa-miR-548e-5p, hsa-miR-520f-5p, hsa-miR-6783-5p, hsa-miR-6727-3p, hsa-miR-1229-3p, hsa-miR-3977, hsa-miR-548ah-5p, hsa-miR-4694-5p, hsa-miR-7845-5p, hsa-miR-548x-5p, hsa-miR-6778-5p, hsa-miR-18a-3p, hsa-miR-497-5p, hsa-miR-30b-3p, hsa-miR-4795-3p, hsa-miR-526b-3p, hsa-miR-24-3p,
hsa-miR-6766-5p, hsa-miR-631, hsa-miR-4658, hsa-miR-6825-3p, hsa-miR-6868-5p, hsa-miR-298, hsa-miR-181c-5p, hsa-miR-429, hsa-miR-1199-3p, hsa-miR-6071, hsa-miR-3612, hsa-miR-7113-5p, hsa-miR-548f-5p, hsa-miR-6790-5p, hsa-miR-326, hsa-miR-4499, hsa-miR-1976, hsa-miR-339-5p, hsa-miR-877-3p, hsa-miR-371a-5p, hsa-miR-502-5p, hsa-miR-1284, hsa-miR-6778-3p, hsa-miR-103a-3p, hsa-miR-199b-5p,
hsa-miR-3912-5p, hsa-miR-125a-5p, hsa-miR-374a-5p, hsa-miR-383-3p, hsa-miR-548aq-3p, hsa-miR-6779-5p, hsa-miR-3162-3p, hsa-miR-759, hsa-miR-6780a-3p, hsa-miR-324-5p, hsa-miR-6865-3p, hsa-miR-1273h-5p, hsa-miR-208a-5p, hsa-miR-1296-5p, hsa-miR-619-5p, hsa-miR-935, hsa-miR-1236-5p, hsa-miR-7847-3p, hsa-miR-4310, hsa-miR-4667-3p, hsa-miR-6893-5p, hsa-miR-6885-3p, hsa-miR-4439, hsa-miR-590-5p, hsa-miR-6851-5p,
hsa-miR-133a-3p, hsa-miR-5584-5p, hsa-miR-603, hsa-miR-26a-5p, hsa-miR-2110, hsa-miR-3605-5p, hsa-miR-875-3p, hsa-miR-4502, hsa-miR-548g-5p, hsa-miR-3689d, hsa-miR-3129-5p, hsa-miR-8083, hsa-miR-4275, hsa-miR-6831-3p, hsa-miR-19b-3p, hsa-miR-541-3p, hsa-miR-193a-5p, hsa-miR-199a-5p, hsa-miR-4309, hsa-miR-146b-5p, hsa-miR-29c-3p, hsa-miR-186-5p, hsa-miR-6852-5p, hsa-miR-3148, hsa-miR-887-5p,
hsa-miR-548ae-3p, hsa-miR-6855-3p, hsa-miR-3153, hsa-miR-6847-3p, hsa-miR-30e-3p, hsa-miR-106b-5p, hsa-miR-3689c, hsa-miR-302d-5p, hsa-miR-6750-5p, hsa-miR-302b-5p, hsa-miR-190b-5p, hsa-miR-7110-5p, hsa-miR-195-5p, hsa-miR-6734-3p, hsa-miR-4458, hsa-miR-3690, hsa-miR-6832-3p, hsa-miR-223-5p, hsa-miR-449a, hsa-miR-6855-5p, hsa-miR-18a-5p, hsa-miR-195-3p, hsa-miR-3935, hsa-miR-6828-3p, hsa-miR-204-5p,
hsa-miR-18b-5p, hsa-miR-6720-5p, hsa-miR-128-3p, hsa-miR-4680-3p, hsa-miR-3622b-5p, hsa-miR-4685-5p, hsa-miR-8059, hsa-miR-6883-5p, hsa-miR-4713-3p, hsa-miR-139-5p, hsa-miR-7106-5p, hsa-miR-6129, hsa-miR-1283, hsa-miR-4674, hsa-miR-6826-5p, hsa-miR-3929, hsa-miR-141-3p, hsa-miR-372-5p, hsa-miR-484, hsa-miR-378d, hsa-miR-574-5p, hsa-miR-6739-5p, hsa-miR-129-5p, hsa-miR-6796-5p, hsa-miR-374b-3p,
hsa-miR-509-5p, hsa-miR-155-5p, hsa-miR-6742-3p, hsa-miR-4748, hsa-miR-130a-3p, hsa-miR-1293, hsa-miR-140-5p, hsa-miR-548c-3p, hsa-miR-6873-5p, hsa-miR-628-5p, hsa-miR-514a-3p, hsa-miR-2115-5p, hsa-miR-450a-1-3p, hsa-miR-424-5p, hsa-miR-421, hsa-miR-4311, hsa-miR-6813-5p, hsa-miR-199b-3p, hsa-miR-3122, hsa-miR-331-3p, hsa-miR-142-5p, hsa-miR-4744, hsa-miR-3916, hsa-miR-3154, hsa-miR-3924,
hsa-miR-3918, hsa-miR-1271-5p, hsa-miR-152-3p, hsa-miR-6804-5p, hsa-miR-4635, hsa-miR-433-3p, hsa-miR-769-3p, hsa-miR-630, hsa-miR-142-3p, hsa-miR-6782-5p, hsa-miR-3116, hsa-miR-7109-5p, hsa-miR-7843-3p, hsa-miR-6739-3p, hsa-miR-3675-3p, hsa-miR-5197-3p, hsa-miR-23b-3p, hsa-miR-96-5p, hsa-miR-8052, hsa-miR-1343-3p, hsa-miR-491-5p, hsa-miR-184, hsa-miR-5681a, hsa-miR-4456, hsa-miR-6741-5p,
hsa-miR-6811-3p, hsa-miR-329-5p, hsa-miR-3160-3p, hsa-miR-105-5p, hsa-miR-335-3p, hsa-miR-200a-3p, hsa-miR-5001-5p, hsa-miR-378f, hsa-miR-450b-5p, hsa-miR-505-3p, hsa-miR-135a-3p, hsa-miR-3679-3p, hsa-miR-545-3p, hsa-miR-5582-3p, hsa-miR-4735-5p, hsa-miR-4789-3p, hsa-miR-4786-5p, hsa-miR-4698, hsa-miR-7853-5p, hsa-miR-21-5p, hsa-miR-6077, hsa-miR-500a-3p, hsa-miR-500b-3p, hsa-miR-616-5p, hsa-miR-1270,
hsa-miR-193b-5p, hsa-miR-422a, hsa-miR-3192-5p, hsa-miR-5590-3p, hsa-miR-139-3p, hsa-miR-190a-3p, hsa-miR-892a, hsa-miR-6718-5p, hsa-miR-4511, hsa-miR-548aj-5p, hsa-miR-4472, hsa-miR-7150, hsa-miR-548d-3p, hsa-miR-589-3p, hsa-miR-4460, hsa-miR-6801-3p, hsa-miR-548p, hsa-miR-154-3p, hsa-miR-3662, hsa-miR-495-3p, hsa-miR-3125, hsa-miR-593-3p, hsa-miR-4662a-3p, hsa-miR-198, hsa-miR-412-3p,
hsa-miR-3151-5p, hsa-miR-33b-5p, hsa-miR-6789-5p, hsa-miR-3658, hsa-miR-378c, hsa-miR-454-3p, hsa-miR-216a-5p, hsa-miR-5011-5p, hsa-miR-6748-3p, hsa-miR-3199, hsa-miR-519b-3p, hsa-miR-6730-5p, hsa-miR-6086, hsa-miR-323a-5p, hsa-miR-548x-3p, hsa-miR-7159-5p, hsa-miR-181a-5p, hsa-miR-6760-5p, hsa-miR-181b-5p, hsa-miR-6133, hsa-miR-4722-5p, hsa-miR-4268, hsa-miR-136-5p, hsa-miR-6516-3p, hsa-miR-132-3p,
hsa-miR-544a, hsa-miR-4715-5p, hsa-miR-1289, hsa-miR-301b-3p, hsa-miR-1910-3p, hsa-miR-4262, hsa-miR-4768-5p, hsa-miR-6842-5p, hsa-miR-8058, hsa-miR-936, hsa-miR-4432, hsa-miR-4478, hsa-miR-301a-5p, hsa-miR-181d-5p, hsa-miR-6746-5p, hsa-miR-5091, hsa-miR-6845-3p, hsa-miR-30d-3p, hsa-miR-3691-3p, hsa-miR-561-5p, hsa-miR-371b-5p, hsa-miR-5093, hsa-miR-1295b-5p, hsa-miR-4729, hsa-miR-588,
hsa-miR-762, hsa-miR-620, hsa-miR-3121-5p, hsa-miR-3689b-3p, hsa-miR-5589-3p, hsa-miR-6751-5p, hsa-miR-7106-3p, hsa-miR-656-3p, hsa-miR-202-5p, hsa-miR-8485, hsa-miR-219a-1-3p, hsa-miR-30c-1-3p, hsa-miR-376b-3p, hsa-miR-302a-5p, hsa-miR-4796-3p, hsa-miR-582-5p, hsa-miR-8063, hsa-miR-4660, hsa-miR-301b-5p, hsa-miR-940, hsa-miR-219a-2-3p, hsa-miR-7109-3p, hsa-miR-5693, hsa-miR-1-3p, hsa-miR-4500,
hsa-miR-2278, hsa-miR-4271, hsa-miR-148a-5p, hsa-miR-6501-3p, hsa-miR-3671, hsa-miR-204-3p, hsa-miR-377-3p, hsa-miR-6857-3p, hsa-miR-299-3p, hsa-miR-5688, hsa-miR-524-5p, hsa-miR-34a-5p, hsa-miR-124-3p, hsa-miR-4464, hsa-miR-548aj-3p, hsa-miR-4768-3p, hsa-miR-6754-5p, hsa-miR-4784, hsa-miR-20a-3p, hsa-miR-378e, hsa-miR-4294, hsa-miR-6873-3p, hsa-miR-561-3p, hsa-miR-3666, hsa-miR-6877-3p,
hsa-miR-4270, hsa-miR-6783-3p, hsa-miR-29b-3p, hsa-miR-4480, hsa-miR-3184-3p, hsa-miR-4463, hsa-miR-6888-3p, hsa-miR-3681-3p, hsa-miR-214-5p, hsa-miR-708-3p, hsa-miR-1248
